GELDANAMYCIN
Homo sapiens, Probes & Drugs

Targets (14):
- HSP90AB1 (heat shock protein 90 alpha family class B member 1): biochemical pActivity 7.43; cellular pActivity 6.93
- KDM4C (lysine demethylase 4C): biochemical pActivity 6.16
- RORC (RAR related orphan receptor C): biochemical pActivity 5.35
- HSP82: biochemical pActivity 5.64
- KDM5A (lysine demethylase 5A): biochemical pActivity 6.89
- HSP90B1 (heat shock protein 90 beta family member 1): inhibitor; biochemical pActivity 8.0
- FBXO3 (F-box protein 3): biochemical pActivity 5.45
- HSP90AA1 (heat shock protein 90 alpha family class A member 1): inhibitor; biochemical pActivity 7.38; cellular pActivity 7.13
- KDM4B (lysine demethylase 4B): biochemical pActivity 6.16
- ABL1 (ABL proto-oncogene 1, non-receptor tyrosine kinase): cellular pActivity 5.65
- KDM6B (lysine demethylase 6B): biochemical pActivity 6.4
- PF3D7_1443900: biochemical pActivity 6.64
- TRAP1 (TNF receptor associated protein 1): biochemical pActivity 6.18
- BCR (BCR activator of RhoGEF and GTPase): cellular pActivity 5.65
